ceramide kinase activity (GO:0001729)
Mus musculus, miEAA, GO Annotations indirect mature

microRNAs (1):
mmu-miR-124-3p
